negative regulation of axon guidance (GO:1902668)
Danio rerio, FishEnrichr library GO Biological Process 2018

Set type: genes annotated to a Gene Ontology biological process

Genes (31):
robo2 sema3aa sema3ab sema3b sema3c sema3d sema3e sema3fa sema3fb sema3g sema3ga sema3gb sema3h sema4ab sema4ba sema4bb sema4c sema4d sema4e sema4ga sema4gb sema5a sema5ba sema5bb sema6bb
sema6cb sema6d sema7a si:ch211-113g11 si:ch211-129c21 si:dkey-49n23
